Organism: Homo sapiens
Source: miEAA, GO Annotations indirect mature

microRNAs (333):
hsa-miR-520c-3p, hsa-miR-100-5p, hsa-miR-30c-2-3p, hsa-miR-484, hsa-miR-497-3p, hsa-miR-222-3p, hsa-miR-4637, hsa-miR-514b-3p, hsa-miR-7847-3p, hsa-miR-483-3p, hsa-miR-939-5p, hsa-miR-4720-5p, hsa-miR-4528, hsa-miR-6756-5p, hsa-miR-513b-3p, hsa-miR-383-3p, hsa-miR-4686, hsa-miR-6747-3p, hsa-miR-6785-5p, hsa-miR-519d-3p, hsa-miR-30b-3p, hsa-miR-5583-3p, hsa-miR-302e, hsa-miR-6763-5p, hsa-miR-6129,
hsa-miR-409-3p, hsa-miR-6867-3p, hsa-miR-4524b-5p, hsa-miR-3689b-3p, hsa-miR-6817-3p, hsa-miR-3689c, hsa-miR-340-5p, hsa-miR-518a-5p, hsa-miR-150-5p, hsa-miR-4658, hsa-miR-6766-5p, hsa-miR-20b-5p, hsa-miR-33a-3p, hsa-miR-3150a-3p, hsa-miR-3679-5p, hsa-miR-4731-5p, hsa-miR-520f-5p, hsa-miR-4524b-3p, hsa-miR-6880-5p, hsa-miR-1253, hsa-miR-4793-3p, hsa-miR-4786-3p, hsa-miR-7110-5p, hsa-miR-6731-5p, hsa-miR-4503,
hsa-miR-887-5p, hsa-miR-577, hsa-miR-1273h-5p, hsa-miR-588, hsa-miR-6790-5p, hsa-miR-3168, hsa-miR-4469, hsa-miR-6883-5p, hsa-miR-3128, hsa-miR-760, hsa-miR-130b-3p, hsa-miR-3925-3p, hsa-miR-4433a-3p, hsa-miR-3116, hsa-miR-148b-5p, hsa-miR-657, hsa-miR-92a-3p, hsa-miR-4802-3p, hsa-miR-6732-5p, hsa-miR-1265, hsa-miR-132-3p, hsa-miR-373-3p, hsa-miR-6801-3p, hsa-miR-766-3p, hsa-miR-6879-5p,
hsa-miR-4642, hsa-miR-21-5p, hsa-miR-4639-5p, hsa-miR-6792-5p, hsa-miR-6799-5p, hsa-miR-339-5p, hsa-miR-3927-3p, hsa-miR-6770-5p, hsa-miR-16-5p, hsa-miR-6745, hsa-miR-7843-5p, hsa-miR-302a-3p, hsa-miR-6895-3p, hsa-miR-6809-3p, hsa-miR-372-3p, hsa-miR-619-5p, hsa-miR-3175, hsa-miR-6788-5p, hsa-miR-4651, hsa-miR-6805-3p, hsa-miR-6131, hsa-miR-1227-3p, hsa-miR-6832-3p, hsa-miR-589-5p, hsa-miR-15b-5p,
hsa-miR-520e-3p, hsa-miR-6500-3p, hsa-miR-8085, hsa-miR-3614-5p, hsa-miR-3126-5p, hsa-miR-92a-2-5p, hsa-miR-4668-3p, hsa-miR-3605-5p, hsa-miR-4685-3p, hsa-miR-6515-5p, hsa-miR-503-5p, hsa-miR-195-5p, hsa-miR-149-3p, hsa-miR-4524a-5p, hsa-miR-18a-5p, hsa-miR-4310, hsa-miR-34a-5p, hsa-miR-3166, hsa-miR-3692-3p, hsa-miR-764, hsa-miR-514b-5p, hsa-miR-8057, hsa-miR-4728-5p, hsa-miR-5586-3p, hsa-miR-34c-5p,
hsa-miR-6849-3p, hsa-miR-3934-5p, hsa-miR-6133, hsa-miR-4284, hsa-miR-125a-3p, hsa-miR-629-3p, hsa-miR-5588-5p, hsa-miR-3663-5p, hsa-miR-20b-3p, hsa-miR-19a-3p, hsa-miR-302b-3p, hsa-miR-363-5p, hsa-miR-6878-3p, hsa-miR-335-5p, hsa-miR-6790-3p, hsa-miR-4735-3p, hsa-miR-3675-3p, hsa-miR-520g-3p, hsa-miR-922, hsa-miR-616-5p, hsa-miR-299-5p, hsa-miR-520b-3p, hsa-miR-4435, hsa-miR-2117, hsa-miR-2276-5p,
hsa-miR-6838-5p, hsa-miR-3689a-3p, hsa-miR-4662a-3p, hsa-miR-1324, hsa-miR-1249-5p, hsa-miR-6779-5p, hsa-miR-744-5p, hsa-miR-1470, hsa-miR-520h, hsa-miR-3913-5p, hsa-miR-296-3p, hsa-miR-3194-3p, hsa-miR-3678-3p, hsa-miR-7106-5p, hsa-miR-3120-3p, hsa-miR-6752-3p, hsa-miR-449a, hsa-miR-371a-5p, hsa-miR-1185-5p, hsa-miR-2467-3p, hsa-miR-3935, hsa-miR-519e-5p, hsa-miR-224-3p, hsa-miR-372-5p, hsa-miR-192-5p,
hsa-miR-7703, hsa-miR-378a-5p, hsa-miR-5691, hsa-miR-4668-5p, hsa-miR-6127, hsa-miR-2278, hsa-miR-4739, hsa-miR-128-3p, hsa-miR-15a-5p, hsa-miR-512-3p, hsa-miR-526b-3p, hsa-miR-4662a-5p, hsa-miR-4318, hsa-miR-30a-5p, hsa-miR-8067, hsa-miR-183-5p, hsa-miR-302c-3p, hsa-miR-526b-5p, hsa-miR-4667-3p, hsa-miR-424-5p, hsa-miR-7113-3p, hsa-miR-4753-3p, hsa-miR-6501-3p, hsa-miR-6873-3p, hsa-miR-4764-5p,
hsa-miR-371b-5p, hsa-miR-4510, hsa-miR-6512-3p, hsa-miR-7977, hsa-miR-6502-3p, hsa-miR-527, hsa-miR-6506-5p, hsa-miR-4517, hsa-miR-6513-5p, hsa-miR-4468, hsa-miR-6825-5p, hsa-miR-5680, hsa-miR-30c-1-3p, hsa-miR-4786-5p, hsa-miR-520d-3p, hsa-miR-548au-3p, hsa-miR-6735-5p, hsa-miR-3129-3p, hsa-miR-7151-5p, hsa-miR-4757-5p, hsa-miR-194-3p, hsa-miR-6130, hsa-miR-6834-5p, hsa-miR-491-5p, hsa-miR-3665,
hsa-miR-4768-5p, hsa-miR-942-3p, hsa-miR-489-3p, hsa-miR-3187-3p, hsa-miR-608, hsa-miR-4799-3p, hsa-miR-513c-5p, hsa-miR-26b-5p, hsa-miR-6822-3p, hsa-miR-18b-5p, hsa-miR-515-5p, hsa-miR-7157-5p, hsa-miR-4684-5p, hsa-miR-373-5p, hsa-miR-6843-3p, hsa-miR-450a-1-3p, hsa-miR-4436b-3p, hsa-miR-338-3p, hsa-miR-4632-5p, hsa-miR-4691-5p, hsa-miR-203a-3p, hsa-miR-1343-5p, hsa-miR-578, hsa-miR-106b-5p, hsa-miR-6831-5p,
hsa-miR-6508-5p, hsa-miR-6821-3p, hsa-miR-31-3p, hsa-miR-3137, hsa-miR-331-3p, hsa-miR-218-5p, hsa-miR-5197-5p, hsa-miR-17-5p, hsa-miR-4635, hsa-miR-7110-3p, hsa-miR-1226-3p, hsa-miR-221-3p, hsa-miR-4756-5p, hsa-miR-591, hsa-miR-324-3p, hsa-miR-6874-3p, hsa-miR-4252, hsa-miR-1913, hsa-miR-520a-3p, hsa-miR-6875-5p, hsa-miR-548s, hsa-miR-7108-3p, hsa-miR-4287, hsa-miR-6792-3p, hsa-miR-6083,
hsa-miR-6804-5p, hsa-miR-4768-3p, hsa-miR-6797-5p, hsa-miR-93-5p, hsa-miR-1-3p, hsa-miR-6780a-5p, hsa-miR-885-3p, hsa-miR-3122, hsa-miR-4251, hsa-miR-6769b-5p, hsa-miR-6845-3p, hsa-miR-186-3p, hsa-miR-4307, hsa-let-7b-5p, hsa-miR-5589-5p, hsa-miR-5584-3p, hsa-miR-449b-5p, hsa-miR-497-5p, hsa-miR-1321, hsa-miR-6778-5p, hsa-miR-20a-5p, hsa-miR-92b-3p, hsa-miR-6868-5p, hsa-miR-574-5p, hsa-miR-212-5p,
hsa-miR-302d-3p, hsa-miR-6848-3p, hsa-miR-4693-3p, hsa-miR-6842-5p, hsa-miR-5003-3p, hsa-miR-106a-5p, hsa-miR-3659, hsa-miR-7856-5p, hsa-miR-6810-3p, hsa-miR-4755-3p, hsa-miR-627-3p, hsa-miR-6752-5p, hsa-miR-1233-5p, hsa-miR-30d-5p, hsa-miR-4267, hsa-miR-4258, hsa-miR-323b-3p, hsa-miR-5583-5p, hsa-miR-522-3p, hsa-miR-6878-5p, hsa-miR-4701-5p, hsa-miR-6778-3p, hsa-miR-193b-3p, hsa-miR-19b-3p, hsa-miR-6720-5p,
hsa-miR-6744-3p, hsa-miR-615-3p, hsa-miR-646, hsa-miR-6833-3p, hsa-miR-132-5p, hsa-miR-24-3p, hsa-miR-4312, hsa-miR-514a-3p

microRNA set: post-translational protein targeting to endoplasmic reticulum membrane (GO:0006620)
